Organism: Homo sapiens
Source: Enrichr library Rummagene signatures
Set type: gene sets mined from supplementary tables of open-access papers
Resource: https://rummagene.com/

Labelled down (71):
GNB1 TUBB3 MCF2 PPP2R5C RB1CC1 SEC61A2 PSMD4 ATP2A2 PSMB7 YWHAZ PDE4D SLC18A2 SH3GL2 CLTC ACLY AP2A2 PIK3R3 PITPNA PSMD14 PRKACB MAPK10 PRKAR2B MDH2 PAFAH1B1 ITPR1
MAPK1 PJA1 LIMK2 TUBB4B GNB5 CERK EIF4G3 PI4KA PITPNB DCTN3 NDUFB6 TBCE RNMT PPP2CA AKAP12 ATP1A1 ATP6V1H TIMM10 DLD ZWINT EIF2S1 STX18 YWHAB KRAS CSNK1D
OCRL CCNH PRKCB NCALD ATP6V0E2 PPP2R2B GBE1 CNTNAP1 L1CAM EIF4E OAZ2 UQCRB ACTR2 ATP6V1B2 SLC1A1 PPP2R2C YWHAH PRKAR1A ENO2 STXBP1 GSPT2

Gene list: PMC7674452-41598 2020 76891 MOESM1 ESM.xlsx-Enrichment Down-Reg genes-Unnamed 6
Study: PMC7674452
